IFNG signaling activates MAPKs
Rattus norvegicus, Reactome, Enrichment Map gene sets

Identifier: R-RNO-9732724.1
Note: members projected from human orthologs

Genes (8):
Ifng Ifngr1 Ifngr2 Jak1 Jak2 Mapk1 Mapk3 Raf1
